# autosomal dominant intellectual developmental disorder 43

Organism: Rattus norvegicus
Source: Alliance of Genome Resources disease annotations
Evidence codes: IEA electronic annotation

An autosomal dominant intellectual developmental disorder characterized by delayed psychomotor development with impaired intellectual development and poor speech, hypotonia, and nonspecific dysmorphic features that has material basis in an autosomal dominant mutation of the HIVEP2 gene on chromosome 6q24.2.

Associated genes (1):
- Hivep2 (HIVEP zinc finger 2): implicated via orthology, IEA based on HIVEP2 (Hsa)

Identifier: DOID:0070073
Synonyms: autosomal dominant mental retardation 43; autosomal dominant non-syndromic intellectual disability 43; intellectual disability, autosomal dominant 43; MRD43
Parent terms: is a autosomal dominant intellectual developmental disorder
